Set: hsa-let-7g
Species: Homo sapiens
Database: Harmonizome dataset TargetScan Predicted Conserved microRNA Targets
Description: microRNA let-7g. microRNAs (miRNAs) are short (20-24 nt) non-coding RNAs that are involved in post-transcriptional regulation of gene expression in multicellular organisms by affecting both the stability and translation of mRNAs. miRNAs are transcribed by RNA polymerase II as part of capped and polyadenylated primary transcripts (pri-miRNAs) that can be either protein-coding or non-coding. The primary transcript is cleaved by the Drosha ribonuclease III enzyme to produce an approximately 70-nt stem-loop precursor miRNA (pre-miRNA), which is further cleaved by the cytoplasmic Dicer ribonuclease to generate the mature miRNA and antisense miRNA star (miRNA*) products. The mature miRNA is incorporated into a RNA-induced silencing complex (RISC), which recognizes target mRNAs through imperfect base pairing with the miRNA and most commonly results in translational inhibition or destabilization of the target mRNA. The RefSeq represents the predicted microRNA stem-loop. [provided by RefSeq, Sep 2009] (NCBI Entrez Gene Database, 406890)
Link: http://www.targetscan.org/cgi-bin/targetscan/vert_70/targetscan.cgi?mirg=hsa-let-7g
Set type: microRNA
Association: target gene-microRNA associations predicted using conserved miRNA seed sequences
Measurement: association by computational motif search

Genes (1065):
DDI2 ERCC6 DNA2 FIGNL2 COIL GNPTAB LRIG3 LRIG2 MAP4K3 TRIM71 TGFBR1 ACVR1C THAP9 ZNF583 ZNF322 SLC35D2 MRS2 ARHGEF38 LIN28B HIF1AN GDF6 C9orf40 CPEB1 SERF2 COL1A2
APBB3 DVL3 C8orf58 ADAMTS8 PXT1 KCNJ11 MED8 HAND1 ZNF341 ZNF347 STX3 RPUSD3 THRSP RAMAC ADRB2 KHNYN YOD1 MED28 DDX19A DDX19B CEMIP2 CNTRL SEMA4F SRD5A3 GJC1
DPH3 CD200R1 KCTD21 DORIP1 AHCTF1 BRWD1 UHRF2 CCNF HMGA2 BRF2 SNX6 CASP3 TGFBR3 FRAS1 POLR2D ZNF197 PLA2G3 RNF170 USP12 RRM2 IGSF1 MSR1 MAPK6 CPA4 SYNC
CCNJ GEMIN7 MAP3K1 ZFYVE26 XKR8 PALD1 ATPAF1 SLC5A9 PLEKHG6 TMEM234 TRMT13 ACSL6 COL3A1 CDC34 TBKBP1 NEK3 ACTR10 NAP1L1 USP38 TTC31 GALNT1 TNFSF9 BEGAIN KLHDC8B SMIM3
LIPT2 CCL7 QARS ABCC5 CCR7 LSM11 SFT2D3 DPP3 AMT IL13 SCN11A ARHGAP28 NGF ZNF879 FBXL12 UTRN IGF2BP3 PRTG OLFM4 SMUG1 ZNF202 NPHP3 PLEKHG7 KLHL31 FIGN
SLC25A18 CEP135 CDV3 CLDN12 GCNT4 SLC52A3 SCD CLP1 FZD4 UFM1 PLXND1 PEX11B CCDC71L TTLL4 PRMT2IP CYB561D1 FGD6 ARID3B SMARCAD1 COL4A6 E2F5 SUB1 FAS FRMD4B PRPF38B
SLC60A1 TAF9B SEMA4C PLEKHA8 DLGAP4 ABCB9 PLXNC1 EDN1 PAG1 ZNF473 POLL CLCN5 B3GNT1 SLC20A1 SLC30A6 CTHRC1 WIPI2 ZNF689 PDPR RASGRP1 KLHL6 SLC66A1 IGF2BP2 SLC25A27 ST8SIA1
CRCT1 RSPO2 PIGA TRANK1 HDX TXLNG SLC12A9 MGAT4A CLDN16 SYNCRIP GNG5 ZC3H3 WARS2 SIRAL2 IRS2 BACE2 NDST2 ADAMTS15 LIPH LORICRIN PUDP ESPL1 NHLRC3 RNF20 GPCPD1
LINGO1 COL14A1 DMD CPM RIOK3 GALE TP53 IQCB1 PRDM2 LPGAT1 EIF4G2 PPT2 DAGLA ELP1 AURKB IGDCC3 GATM ANKRD49 INTS2 ZNF354A PTAFR PPP1R15B ZNF280B DTX2 RANBP2
INTS6L IMPG2 TMPRSS2 BZW1 NTN1 XK HTR1E RUFY2 GALC STEAP3 ATP2A2 RFX6 ATP8B4 SMC1A BACH1 HMGA1 STK40 RDX GAS7 PGRMC1 ADRB1 FGF11 ZNF566 OSMR DNAJA2
NNT NME6 NKAPD1 ZSWIM5 RBMS1 FASLG ADRB3 SYT7 RGS6 HOXD1 ATOSB LIN28A LAMP2 BIN3 IGDCC4 PARD6B ICOS PARM1 NRAS ZNF200 MICAL3 PDE12 CHUK OPA3 GRID2IP
KCTD17 CDH22 CEP120 NUP98 RUFY3 GXYLT1 SLC25A24 RNF5 TMEM143 MDM4 GFOD1 KATNAL1 PARP8 GYG2 BZW2 GIPC1 LTN1 SLC22A23 ISLR HIF3A MXD1 SLC10A7 FNDC3A CDKN1A TRIM41
TTLL6 NXT2 GAN KMT2D ZBTB5 DPF2 SEMA4G POTEM AFF2 NOL4L RGS16 SOWAHA FBXO32 GLRX CCNY EIF2S2 RBM38 MYO1F ARHGEF15 C3orf52 DHX57 RAB11FIP4 TRABD MASP1 EEA1
TMEM65 VCF1 STARD13 USP32 CD86 PLEKHH1 NKD1 PBX1 EDEM3 USP24 SWT1 DMP1 WDR37 RIMOC1 SLAMF6 GPR132 MARS2 LGR4 DNAJC1 AVEN GPR156 ACTA1 OPRM1 ERGIC1 FAM135A
FOXP2 CYP19A1 GDPD1 PBX3 SFMBT1 LCORL OSBPL3 PLEKHO1 RTCA XRN1 TGDS PIK3IP1 ABHD17C TARBP2 MYCN ARL4D SNX16 ATG4B SLC5A6 E2F6 PM20D2 STIMATE ANKRA2 GTF2I BTBD3
RAB3GAP2 AEN SEC14L1 EFHD2 FNIP1 AMER3 GALNT15 ENTREP2 SLC2A12 LBR DDN HABP4 PLPP6 ANKRD28 COL24A1 B3GAT3 ZPLD1 PRSS22 RBFOX2 CANT1 CCL3 SCYL3 SPRYD4 ZNF641 GALNT2
CTPS1 FAXC S100A8 PLD5 USP6 KCTD16 EPHA4 SLC31A2 ZNF784 RBFOX1 GOLT1B KLHL23 RDH10 PHOSPHO2-KLHL23 DCUN1D3 NME4 ATXN7L2 NDST3 SMAP2 TRHDE ACER3 YIPF1 RAG1 SLC38A9 SSH1
HIC2 CRBN GAREM1 MEIS2 SLC4A4 CHSY3 SNAI3 ANKRD46 CHD4 GRPEL2 SESTD1 B3GNT7 COL15A1 SENP5 SLC16A14 SLC6A1 WASL CGNL1 GREB1 THOC2 DUSP1 BEND4 SYT1 TMPPE ERO1A
KATNBL1 PKIA CPD CYP46A1 LY75 RCN1 PRKAA2 SENP2 COL1A1 CACNG4 MFSD8 KCNQ4 BTBD9 ADIPOR2 NID2 PMAIP1 NIPAL4 GHR ARL6IP6 HBEGF TSC22D2 SBNO1 ARK2C SOX13 NTRK3
AKAP6 PAK1 TAB2 PPP2R2A DUSP4 UHRF1 IGF2BP1 NEFM IL6R GABRA6 ELF4 PLCXD3 IGF1R KIFC2 ALKBH1 SLC6A15 KLF9 MAP4K4 FNDC3B SNX1 PPARGC1B COL4A2 EEF2K FARP1 NYNRIN
THBS1 STARD3NL HOXA9 GPR26 UTP15 AASS SLF2 GK5 PHACTR2 LMX1A CMTM6 EGLN2 STRBP TSPEAR CCDC141 ADAMTS5 SOX6 NIPA1 IL6 UBXN4 CAPN3 SYT2 ACVR2A AGO4 SEC31B
RALB ZFYVE16 ZNF710 MLLT10 RALGPS1 CPEB2 NPEPL1 PDP2 CDC25A ZNF697 GNAT1 SNAP23 BCAP29 CPED1 E2F2 ABCC10 ACER2 TSPYL5 CDCA8 UBE2G2 POLR3D GPAT4 TIMM17B PTPRU POGZ
HELZ ABL2 DCAF15 ZNF644 RNF7 SLC16A9 MEX3A SEMA3F TRMT1L SLC25A4 ELOVL4 RICTOR IL10 TSC1 CLASP2 TET2 LIMD2 AKAP19 SLC30A4 COL4A1 DENND11 USP44 RTL9 MTUS1 GRIK2
PBX2 RNF44 SLC16A10 ARHGEF7 CHRD POGLUT1 EOGT SMARCC1 TLNRD1 EPHA3 CERCAM TRPM6 MED6 RNF38 SP8 PTPRO ARL5A MBD2 POU2F2 DLST CBX2 BCL2L1 OLR1 GRK3 COL5A2
DNAAF9 ARRDC4 CEP20 STXBP5 CNOT2 SUCLG2 ENTPD7 HDLBP AGO1 STARD9 EZH1 UGGT1 CAP1 SPINDOC AKT2 COL4A5 SH2B3 LIMK2 VPS26B CALN1 ACVR1B NLK USP47 CEP85L YPEL2
MOB4 HSPE1-MOB4 NRARP RAB22A AGO3 ANGPTL2 SDK1 CDK14 KREMEN1 ZCCHC3 GOLGA7 PRR18 SWSAP1 LOXL4 DYRK2 TPP1 DYRK1A NEXMIF RTKN GPR137 MGA CTSC SLC31A1 P2RX1 ULK2
TMEM121B VASH2 GNAL DSG3 DCUN1D2 CD200 SLC46A3 AFDN MEIS3 SEC14L5 RORC IKZF2 CPSF4 LCOR CCNJL IKBKE IDH2 SKIDA1 ADAMTS1 NAA30 BTG2 PLD3 SULF2 STAB2 MDFI
MATCAP1 HAS2 MEF2C TBX5 DLC1 VSNL1 ITGB3 TMEM135 BRWD3 FZD3 CCND2 CRTAP CBX5 BRD3 PALM3 BTF3L4 LMLN TIA1 AP1S1 COL9A3 GDAP2 LRATD2 DZIP1 TUSC2 PCGF3
ETNK2 USP21 INO80D SRGAP3 VAV3 SNN FAM234B TMC7 SLC37A4 TMEM26 LRFN4 SLC9A9 ZNF512B POC1B-GALNT4 CACFD1 PSORS1C2 MMP11 GALNT4 MAP3K2 SPEG PPARGC1A PANX2 YTHDF3 VGLL3 CALM1
NCOA3 IRGQ RB1 PTAR1 SULF1 CTNS ZKSCAN5 MAPK11 PAPPA LOXL3 BLOC1S5 PNKD CACNA1I CRB2 STK24 CPEB3 UNC5A SLCO5A1 CTIF NOVA1 PLAGL2 ARID3A DAPK1 CERS2 NSD1
COL11A1 TMPO SBK1 MYRIP STRN FGF5 GOPC TASOR ZNF24 TMEM41A RBMS2 ARMC8 TMOD2 PCDH19 ERCC4 RAB40C INPP5A SEC24C HTR4 TRIB2 BCAT1 TSPAN2 LDB3 SREK1 HOOK1
KCNC1 PDGFB MYCL TRIB1 TXLNA SOCS4 CASKIN1 STX17 DKK3 DNAJB9 BSN RRAGD STYX AMOT TECPR2 AMMECR1L NOS1 SREK1IP1 HECTD4 SYT11 FBXL19 DCAF8 TET3 GABPA MTDH
FAM43A MIB1 LEPROTL1 ATP7B OTUB2 ARHGAP20 MON2 NKIRAS2 ITGB8 PXDN ADAMTS14 CEBPD MFAP3L RNF8 RPS6KA3 ATF7 TNFRSF1B GSG1L TEAD3 IGF1 ARPP19 UBFD1 DENND6A SH3RF3 LBH
TTL MARCHF9 DUSP16 PACS2 CDK6 SRGAP1 CHST3 WNK3 ZNF275 GAB2 RAB8B RRP1B ATG16L1 SIM2 CCNT2 LRRC10B SMCR8 IFNLR1 ZNF652 ZNF81 TMED5 SMAD2 INSR APBA1 CDC14B
KIF1B PLXNA4 CHD7 CHD9 CRY2 SYNJ2BP NEMP1 TAOK1 RAB15 CEP164 DUSP9 SAMTOR SECISBP2L TNFAIP3 CCND1 DUSP7 SLC45A4 MIEF1 A1CF MYCBP KCNC4 PTP4A2 SLC7A14 PYGO2 MOSMO
CACNA1D EPB41 MLXIP ZBTB10 FKBP10 WNT1 RIMKLA ITGA11 NRK SPTBN4 CDC42SE1 PLA2G15 DOCK3 LUC7L3 FHIP2B L2HGDH MTMR12 HOXC11 CPEB4 KLF8 YAF2 BCL7A PPTC7 FREM2 LRRC8B
RASL10B PTPRD PPP1R16B MEGF11 HK2 SLC8A2 SLC30A7 NCOR1 ATXN7L3 USP20 CCDC93 BLOC1S6 PHF8 SNX30 SPATA2 FOXP1 LIMD1 BAHD1 MTMR3 NLN TRIOBP C1GALT1 NCOA1 ZNF362 PRDM1
SPCS3 CSRNP3 ONECUT2 FRS2 ZBTB39 TTC39C EDA LRRC20 MTPN MAPK9 SPIRE1 TSPAN18 IPO9 ELK4 ZNF516 NEDD4L IGLON5 GABBR2 CD276 ZSWIM4 NHLRC2 DNAL1 HCFC2 HS2ST1 MYO5B
HIC1 KIAA0930 MBTPS2 DICER1 APC2 TRIM67 SCRT2 SLC1A4 ASPNAT CBFA2T3 UCHL5 SCN5A HLF DTX4 SCN4B BNC2 NUMBL PRRX1 PURB ETNK1 C1orf21 TEX261 PRR14L KCMF1 RUNX1T1
ACVR2B CASK ATG9A ATP2B4 FBXO45 HIPK2 KPNA4 APPBP2 DPYSL3 ZNF740 ADCY9 CYTH3 SLC4A7 SOST SURF4 PPARA RNMT B3GAT1 NAPEPLD SMIM13 CUX1 ICMT PHC3 BLTP3A CACNA1E
VANGL2 ASPHD2 DIPK2B PEG10 LDLRAD4 CBL MNT SCARA3 POU2F1 MAPK1IP1L ALPK3 PCYT1B PGM2L1 CNOT6L ANKRD12 ZMAT3 GRIN3A CHIC1 H2AZ2 KPNA1 ARFGEF3 TMTC3 MOB3B DLGAP1 FOXN3
CALU TMEM178B PITPNM3 SAMD12 DCX KIAA1549 ATXN7L3B MAP3K3 SGCD PRKAB2 ATAD2B SOCS7 VCPIP1 TOR1AIP2 EGR3 NMNAT2 ST3GAL1 UBN2 GNS RIMS3 TOB2 XYLT1 SAP30L MGLL OTUD3
ANKFY1 AKAP5 SCUBE3 ANKRD52 KCNA6 ATXN1L AP4E1 ZNF282 AAK1 KCTD10 ANKRD33B MGAT3 MEF2D BBX MVB12B
